GO term: magnesium ion transmembrane transporter activity
Species: Xenopus tropicalis
Database: Gene Ontology annotations
Description: Enables the transfer of magnesium (Mg) ions from one side of a membrane to the other.
Identifier: GO:0015095
Parent terms: is a metal ion transmembrane transporter activity
Child terms with annotated genes: P-type magnesium transporter activity (1)
Aspect: molecular function
Evidence codes: IBA biological aspect of ancestor; IEA electronic annotation; ISS sequence or structural similarity

Genes annotated directly (4):
- cnnm2 (cyclin and CBS domain divalent metal cation transport mediator 2): enables, IBA
- cnnm4 (cyclin and CBS domain divalent metal cation transport mediator 4): enables, IBA
- mmgt1 (membrane magnesium transporter 1): enables, ISS
- mrs2 (magnesium transporter MRS2): enables, IBA

Genes annotated directly: enables, IEA (7):
MGC108429, nipa1, nipa2, nipal1, nipal2, nipal3, nipal4

Further genes annotated to more specific terms (1):
- tmem94 (transmembrane protein 94)
